Organism: Homo sapiens
Source: Harmonizome dataset Klijn et al., Nat. Biotechnol., 2015 Cell Line Gene Expression Profiles
Set type: cell line
Association: gene-cell line associations by differential expression of gene across cell lines
Measurement: gene expression by RNA-seq

High expression (645):
SFR1, WNT9A, ZNF876P, TIPARP-AS1, HPCAL1, GOLT1B, DNMBP-AS1, PYROXD1, RECQL, LOC100507424, PIGG, MCFD2, MGME1, FOXM1, DNMBP, RHNO1, DCP1B, ADORA2B, TRAPPC12, TMEM131, AFAP1-AS1, ETNK1, ATP8B3, CMAS, MICALL2,
LOC652276, ANTXR2, C1QTNF12, OTUB2, SLC25A22, ADGRA3, TULP3, LDHB, ST20-AS1, LOC100131262, FBXL18, E2F7, ZC3H12A, GNA12, TNIP1, VAC14, MICAL2, ST20, TPCN1, IKBKG, RIPOR1, COG4, ADIPOR2, PHRF1, MAEA,
ITGA2, SAP30L-AS1, NOP14-AS1, STAG3, SLC9A7, CAPRIN2, DHRS2, DNAH5, UBTD1, DHX29, DESI1, VAC14-AS1, MAD1L1, FOXJ2, GPATCH11, RASA1, PLEC, GRIN2D, RTEL1-TNFRSF6B, EML3, ZNF732, PHC1, ZNF354B, RRBP1, AEBP2,
TIPARP, TNFRSF6B, ABLIM3, ZFYVE27, GPR68, ZNF815P, BRAT1, C2CD5, DDX11, RPL13AP20, BMAL2, KCTD5, BAG3, DDX47, ITFG2, DNAH3, PPP4R1L, PXN-AS1, WBP11, ST3GAL2, TRAF2, ATN1, USB1, RASSF8, BCAT1,
TMEM132A, MAP7D3, EIF3A, BCAR1, GBF1, AMPD3, COL16A1, CCDC77, PPRC1, MPRIP, ZMIZ2, M6PR, ZNF432, MIR4687, FTCD, RASGRF2, STC2, SLC13A3, ETV6, KRAS, PLEKHN1, C7orf25, FBXL14, PRH1-PRR4, AGO2,
IRAK2, LIF, SLC9A5, F8, RNASEH1, TRIM8, FLJ32255, NECAP1, CNIH3, COMMD5, CASTOR3P, STPG1, GFPT2, LOC100128105, CDC42EP2, AHRR, PHLDA2, EFHD2, EIF3B, OGDH, ACD, FBXL13, ZC3H12C, LOC100131132, POLM,
ZNF664-FAM101A, ADAT1, AFAP1, LTBP1, SH3KBP1, HYI, CUL4B, TACC3, ERAP2, YBX3, ERGIC2, SLC39A13, XIAP, ELK3, IKBKE, KIF7, NABP1, CASTOR1, HRH1, YKT6, FAM53A, ZNF578, SEMA7A, POLR1F, RRP12,
ZNF593, TUBGCP2, GATD1, EXO5, TSPAN4, EMC1, NHERF2, MAP7D1, SMAD3, SLC16A3, IPO8, SDCCAG8, CHMP6, ZFR2, SNX8, PXN, PPFIBP1, GPAA1, ATP13A2, LTBR, SLC75A1, SKI, PLXNA3, PTDSS2, TRIO,
WDR44, NR1D1, RIN2, ICAM1, STK17A, STARD3NL, EPHB2, NCAPH2, KCTD13, UTP14A, MAFF, CARD9, FBXO28, SYTL3, MSANTD2, CMTM1, MRPL32, ZNF841, ZWINT, C11orf68, ZNF185, TRA2A, NAV2, SPSB2, FOXK1,
ADAM19, LINC00174, MSANTD3, RNF207, ERLIN1, ENG, TNRC18, MSX1, SMTN, NAV3, ZNF251, EMG1, DDX56, DPP9-AS1, SZT2, CD151, ANKRD42, PELO, APBB2, JPH4, DDX12P, GAK, RCN3, TRIOBP, SLC5A4,
SSPN, LTBP3, RPTOR, ARFRP1, MTMR1, PYCR3, PHAF1, ZNF319, ADAM8, CCDC157, CHTF8, SNHG28, NCAPD2, ZNF75A, WNK1, UVSSA, WASHC2A, NRP1, ABCA1, NSD2, DVL1, LPCAT2, LOC100652925, NHLRC2, MT-TL1,
ASPHD1, CCDC9B, L3HYPDH, DPY19L1, NLRC5, IFFO2, TBC1D10A, C1QTNF9B, FAM50A, EVA1B, PARP11, GSDMD, LOC153684, LAMB1, CDCP1, STEAP1, SP140L, SOX7, LINC02693, RSPRY1, PMEPA1, SERPINE1, ASAP2, ELFN2, ASB1,
PNPLA2, LRIF1, FAH, SLX4, ECE1, LMF2, FAM3C, CFAP184, ATR, TARS1, SP110, MERTK, NUP98, DRAP1, DLG5, KLHL21, LLGL1, PAPPA, KIFBP, RASGRF1, ZDHHC16, FHOD3, NKPD1, FIGNL1, SCARF1,
TK2, PNPLA3, LITATS1, INTS15, TGM2, WDR1, FSCN1, EPN2, ZNF827, IKBKE-AS1, TMEM175, CAMK2A, FKBP4, DAP, MAP2K3, FKBP14, STX1A, RAI14, BBLN, MYO10, VTI1A, STEAP2, PSKH1, SLC20A1, HGS,
MCTS1, RIC8A, GPAT3, SPTBN5, ILK, DAGLB, GAS2L1, FGFR1OP2, TBC1D2B, GRK5, CHID1, PHC2, FRMD6-AS1, EXOSC4, MYLK4, COPS6, ZC3H3, PERM1, GGA1, RPP30, TFAP2E, POU2F2, EHD1, LPXN, DPP9,
AHR, MIR4690, DYNC1LI2, TRIM56, OBSCN, SH3BP2, ZNF200, POLR3F, PPP2R2D, CAPN2, ADAMTS7, FERRY3, HSF1, C1GALT1C1, LRRC8C, FHOD1, TNFRSF1A, COL7A1, SPG7, SLC67A1-AS, NOP2, STN1, IL17RA, DLG5-AS1, MLKL,
OSBPL5, AHDC1, STAMBPL1, PACRGL, MRPS30, BMS1P4, TAOK2, KLHL17, TRAPPC14, AKIP1, SLC12A4, SMURF1, KDM5A, CHRNA10, NT5E, HIF1AN, MED21, RESF1, SEC24A, TOR1B, MUL1, POLR2J4, KLHL5, MBOAT7, RIN1,
EPHA2, MEIOB, MOB3A, SNAI1, CYP1B1, CYB561A3, RAC2, ATP10D, ULBP2, GRIK1, PSMD13, ITGA1, DHX38, LUZP1, STYK1, ASAP1, TANGO6, SAMD8, PCNX2, LOC100129361, SSR3, ERV3-1, DNM1, CILP2, PLEKHH2,
HSPG2, CCM2, AGPAT4, UNC13D, SLC30A7, STIM1, WDR97, BCCIP, SUSD1, CCNJL, UTP4, AATF, CYB5R3, RAPH1, NCOR2, LINC00999, PTPRE, CFAP119, MORN4, ZC3H7B, TNFRSF12A, SNAPC4, TNIP2, ACP7, MFAP2,
STEEP1, MIR3605, C12orf60, PLEKHG4, SLC9A6, ORAI1, TAFAZZIN, TIGD6, KATNB1, FOSL1, STIP1, WBP11P1, LDLRAD2, MPV17, SCNN1D, TTN-AS1, SERPINB8, QTGAL, IKBKB, MT2A, B3GNT9, ZGPAT, PROB1, CCDC85B, PIGV,
GET4, AP4B1, PDPR, RRP8, RSPH3, ZNF213, TCIRG1, PTK2, UBR4, REEP3, LOC100288181, INTS1, GALE, AJM1, LRRK1, CD58, DCBLD2, THOC2, NAMPT, MTND2P28, GTF2H1, CARD6, LOC730257, GSDME, TVP23C,
FAM193A, A4GALT, TNFRSF1B, PTPDC1, TPST1, ZFP69B, BIRC2, CEP63, VPS26A, NFKBID, LRCH4, ANXA2P2, ETFRF1, EXOSC1, KLHL35, ERC1, POLR2L, TXLNA, HAUS7, ZNF699, EEF1D, TVP23C-CDRT4, ACSL5, GTSE1, CMTM3,
ZNF571-AS1, PALM2AKAP2, SPOCD1, CREB3L1, EMD, BTBD10, APOLD1, UBE2J2, CLIP4, LOC646626, HMGA1, NAGS, FAM167A, MPLKIP, ZNF718, AMMECR1, EOLA2, FEZ1, PDCD11, NOP14, HBEGF, CDRT4, GRPEL1, AP4B1-AS1, BABAM2-AS1,
LMBRD2, RNF216, CRPPA, PPP3CB, MAGOHB, CERK, SLC52A2, PINK1, ACSL4, CEP170, LMNA, LSM10, STOML1, SIRT3, MTCP1, MAP1S, ABL1, PHLDA1, ZNF792, LOC401010, DBNL, LOC100506499, SNTB2, NRIP2, TONSL,
GLG1, SNORA5B, STX1B, PTPRK, ZNF117, SEC23B, EGFR, BOP1, LIMK1, LY6K, ATAD3B, MAPRE3, PURB, ANGPTL4, GALNT10, GPR157, ANKLE2, PKM, RDH14, PLEKHA5, BRD9, CLK4, BCL9L, ANKRD53, CDC42EP3,
GRK4, ARL16, IDH3G, BAIAP2, NOC3L, SPATS2L, GDI1, ZNF880, CFAP263, UBN1, HCP5, SNX17, HMGXB3, HLA-C, CCNL2, HLA-B, THBS2, PUSL1, FEZ2, SSH1

Low expression (845):
AGPAT5, MFHAS1, ADCK2, ZFP64, FBXO25, LINC00324, ZNF596, ATP5PF, SNORA60, USP16, LOC283788, ARL8A, NLGN3, CDK5, BLOC1S6, MTMR9, ERP29, LOC100506990, GSK3B, IGSF8, NRL, ASIC3, LINC01547, BCLAF3, RRAGB,
PTPRCAP, DHRS4L2, RBM41, TOB1-AS1, HDDC2, CARMIL3, NIPSNAP3A, LYSET, LRRC37B, LIAT1, WDR5B, MGARP, ACTR6, ZNF740, ECH1, LOC100130987, ARHGEF10, MKRN1, PRAG1, CNOT7, TMCC1, CCT8, NR1I3, SNX4, TMEM253,
ARPP19, VASH2, GABPA, NFE2, STON2, ASAH1, REEP4, MARCHF2, PHKA2-AS1, DAZAP2, MRPL39, ALDH6A1, BCDIN3D, SLC51A, TOB1, KCP, MACROD2, PRICKLE4, MOAP1, MCCD1, WDR83, PTCHD3P1, ZNG1A, TOMM40L, ABCB8,
BEGAIN, PLPP6, DMAC2, IGBP1, HNRNPH2, WDR83OS, HEMK2, DBP, EAPP, SWT1, C1QL3, DMAC1, TAF1A-AS1, RMRP, LOC728743, BCAT2, PKD1L2, DBI, SPPL3, IFT20, BBOF1, TASP1, MAP2K5, KHK, ACAP2,
VCF2, TOP2B, RPL36A-HNRNPH2, SRP54-AS1, FOXO4, MIR4750, CATSPERG, ATP6V1F, CHMP5, TRMT10A, TEX14, AK3, SLC39A9, APOO, GTPBP6, RPS6, EFNA3, PET100, RNF39, MAGEF1, FRS3, TCEANC, PIN4, RAB41, MMUT,
IDH1, RNF123, APOBEC2, ZNF627, AMER1, APOBR, MCCC2, KLHL24, MYNN, VPS8, PAXIP1-DT, BNIP3L, ZNF786, EXD2, SLC25A53, PPP2R2A, MMP19, SNORD59B, PCM1, MRPS18A, SMIM11, RTN4IP1, ZNF396, HSPA12B, HSD17B7,
SLC4A1, RNF5P1, CD99P1, ATP5MJ, ACER2, DYDC2, VILL, TAMALIN, ASB8, ZSCAN29, INHBE, ELL3, CLCN5, AFG1L, SNAPC3, FHIT, FKBPL, MRS2, ZNF219, USP50, TMEM116, NRF1, GPM6B, LOC285819, PCCB,
LOC100652972, CEACAM1, URB1-DT, BRD10, OARD1, ZNF565, GABPB1-IT1, SNORA71E, MRPL34, LOC100507291, CUL7, BCDIN3D-AS1, MYCL, INTS10, DNAJC19, CIMAP2, DENND4C, SNRNP27, RNF8, ARID2, XPO7, ABCB7, TIMM17B, MYBPC2, NRDE2,
LGALS4, IDI1, AURKC, LOC643770, MIR4723, TSPAN7, GSTA4, METTL6, CA5B, USP30, DLEC1, LOC645405, ZXDB, CRYZL1, ZDHHC21, C11orf71, H2BC17, CFAP298, SUZ12P1, ZNF343, MAP4K1, CARD8, RPP25L, OIP5-AS1, DIS3L,
WARS1, PARL, SNHG11, COX7B, C15orf61, EXOC4, NOMO3, LOC100507071, TUBB1, IQCB1, LINC01023, MCM9, PSPN, TPI1P2, CCNT2-AS1, COX11, HIBCH, ARHGEF39, TOMM70, H2AC20, ZNF322, AKR7L, CNBP, ARHGEF9, PPP1R2B,
HMGCR, FUNDC1, SLC48A1, SERPINE3, PLCXD1, TRAPPC2, UBXN8, SLC25A38, OPA1, UNC5CL, MIR1282, MUC1, DCAF12, STAT5B, ANKRD16, SPAG8, SATL1, NDUFA7, CDS2, LUC7L2, PHOX2A, TMEM120A, RDH12, KANK3, LYRM4,
UNC119, YAF2, CDC37L1, FDFT1, FCER1G, CRBN, PNRC1, B4GALT4, SEMA3F, MVB12B, MARCHF9, SREBF2, APOOL, RPS4X, PRPH, CCNY, NDUFAF5, UPRT, SLC25A23, ZNF17, CHMP1B, NORAD, MIR497HG, HAUS6, ZXDA,
HR, SARM1, ZSCAN5B, MIR4680, EAF1, SNRPD2, SMARCD1, TBC1D17, RSL24D1, CRHR1, SMIM7, GCH1, IQCH-AS1, FAM32A, H1-10, LOC100507656, PROX2, SPARCL1, MFN1, TNPO3, LINC01530, HILPDA, SLC25A35, ZFHX2, NDUFA3,
SLC11A1, MED6, ASIP, RN7SK, PLCB4, ACMSD, COX14, FAAHP1, NONO, LOC100130705, RMND5B, TSSK6, WEE2-AS1, LOC100289097, PRKAB1, RPS19, PIERCE2, PHF7, C19orf73, HSF2, KLHDC3, INCA1, MRPL47, EID2, EIF3K,
UQCC6, HDAC8, LOC283335, NCBP2AS2, SPIN2A, ABHD13, SESN1, TRAM2-AS1, LOC728323, PRUNE1, FER1L5, TSPAN33, PATZ1, MINDY3, AXDND1, SACK1E, ACBD4, NFYB, ULK4, CHURC1, ITGB1BP2, SIRT5, PEX39, NAPSA, PSTPIP1,
SLC25A3, RGS16, TMEM41A, C21orf91-OT1, WDR48, TMEM106C, ATXN3, LOC100128288, GNRH2, ERMP1, LOC100287329, RNF43, DRC3, BAG1, JUND, MIR621, NRSN2-AS1, VMA12, LOC100130856, MRPL48, SWSAP1, UBA52, LSS, ERG28, ZNF639,
HSD17B10, RPS16, RPS11, BTG2, POMZP3, VPS25, ESCO1, FAM117A, PRR15L, FTX, RPPH1, MED12, RNF5, TMED10, LOC286437, SLC46A1, SLC24A1, TMEM135, TSPAN14, COPG2, RDM1, KRABD2, PPP4R3A, LOC100128164, UBR2,
SLC39A5, TTC3, STMP1, INSIG1, CPEB3, MPPE1, ZNF148, GPKOW, ARMC7, ITPK1, GATD3, FDXR, SDHAP3, NDUFB2, GPCPD1, LOC100131347, SHF, AMIGO1, CEP68, RAB5B, MED14, LOC100129924, CCER2, ZNF18, LOC728613,
PI4KAP1, DHRS4L1, NDUFA5, CRLS1, VTN, THOC3, AGK, CCNDBP1, INE2, RMDN1, TMEM140, SNORD89, SNORA33, TMEM74B, DHRS4, RAB9A, DHRS4-AS1, ATP5PO, MAPDA, CALM3, ASIC1, CNOT2, NDUFA13, BSN, SNORD119,
PIM1, FAM162A, CUL1, PIGA, MRPS33, RSPH4A, PLXDC1, ZNF233, PDCD4, LOC390806, OCEL1, MGAT3, ABHD14A, RALGPS1, PDRG1, GEMIN8, KAT7, MIR4742, ALG1L2, LOC145783, ATPAF1, VMAC, PECR, CHMP7, PCNP,
PDCD10, CCAR2, CELSR2, GEMIN8P4, PHKA2, SLMO2-ATP5E, ZNF410, ZNF318, RFX7, CAAP1, ZNF184, COX6C, SENP7, LZTS3, C2orf76, LCMT2, CDK18, PIGM, PSIP1, RMP64, SUCLA2, TIGD3, ARR3, PGK1, HINT3,
SERF2, PIGB, SOD1, MIR4701, CHEK2, GLO1, LSM3, LINC01003, ACTL6A, BACC1, KDM4C, RANGRF, PMS2P2, JPX, MGC72080, TMEM170B, AMHR2, NAPA-AS1, SLC25A15, AGER, HDDC3, ARF2P, TMEM81, DMTN, RAB3A,
RNPEP, TMEM60, CHURC1-FNTB, SNX12, EIF4A2, LINC01278, MIR630, PSMD10, RPP21, SDHC, RNF187, PEX12, GPD1L, DHPS, CPT1B, NGDN, TMEM69, USP27X, MMAB, NUDT3, TINF2, VEZT, HINT2, PPFIBP2, ZSCAN12P1,
LOC100507395, INO80C, ECSIT, CFAP53, RASSF2, LTN1, ACTMAP, IL10RB-DT, MIR4271, LINC00938, NDUFAF1, ORC2, ZBTB22, ASMTL-AS1, CTXN1, SPTSSA, LRRC58, FGD5, PIGH, LOC100133091, SAYSD1, RPL35A, GTF2H4, PREX1, N4BP2L2-IT2,
SNRPC, APH1A, KLC4, POLR2H, PCTP, R3HCC1, ZMYM3, DNAJC27-AS1, H3P6, DHRSX, MIR9-3HG, JADE3, NDUFB11, GPR160, COA5, SENP6, TAS2R5, B3GAT2, FLJ44635, NOS1AP, NOX1, SCAF11, ZNG1B, DNAJC3-DT, IDI2-AS1,
EPHB3, TMEM9, SNRNP35, LARS2, PHTF2, CGREF1, GCC1, ATP5F1E, ABHD17B, WDR18, ZSWIM3, VARS2, VASH1, PLEKHB1, PDHA1, RAG2, SPIN2B, TMEM117, RCL1, MDH1, PAQR6, CBFA2T2, TSPOAP1-AS1, FMC1, PAN3,
ZNF664, PCK2, PCBP2, OSBPL11, UBOX5-AS1, POLR2J3, LRRC75A, UPK3BL1, ACADS, KMT5C, ZFX, LOC389765, DTWD2, REPIN1, EIF4B, IQUB, LONP1, ADPRHL1, ZNF446, PEBP1, DNAL1, KCNRG, CFAP126, PPP2R3B, MFAP1,
RAMAC, TM7SF2, ARLN, TLE6, FLVCR2, BCL7A, ZNF398, MED20, LANCL1, ATP6V1B2, ACVR1B, BRWD1, RRAGA, EBPL, SETMAR, PCMTD2, PRKCI, PPP2R5D, CADM4, PUM3, MED11, FAM227B, RNF10, CCDC61, CCDC107,
KLHL9, AKR1B1, ZFAS1, ACSL3, SERF2-C15ORF63, KCNAB3, DLG2, EIF3J-DT, KIF9-AS1, RAB6B, TADA1, PSMG2, TAF11, FAM117B, BUB1B, RABAC1, ZNF800, STAG3L4, MPND, DCAF11, SYP, ATF1, C1orf54, GSTM4, MRPS26,
ATP11B, PPP3CC, SLC25A41, SUDS3, VRK3, MYH10, SMIM8, STAC3, ZNF48, TNKS, GNPTAB, ISY1, LOC100294033, SCAF8, MAPT, PDLIM2, B3GNT2, NDUFB5, ERH, RPL30, KCNE2, NCBP2, PDIA5, POLR1H, MAP2K6,
NUCKS1, TTLL9, MAP1LC3B2, PTP4A1, LMBRD1, FRAT2, ANKRD46, STRBP, TOMM6, TAF1L, ACVR2B-AS1, RPL23AP7, KBTBD7, AKT2, ANP32CP, NDUFA6-DT, NUDT8, FRAT1, TMEM198B, HOXC6, RBM45, TMEM14A, SNRNP48, YY1, PREP,
TMEM38A, SCARNA16, FIZ1, ANO6, ACADSB, ACAT1, KCTD9, FAM8A1, P2RX4, LOC100132272, PDHB, STAG3L2, TMEM182, ZNF385A, RIBC1, CALM1, VPS33A, ZNF714, ATP6AP1L, RTF1, ATP6V0E2, SYNE2, CD79A, METTL4, GK,
PLCD1, AP3S2, LOC284023, LOC100506302, ABTB1, PRSS27, ALKBH7, RABGAP1L, SMAP1, TP53INP1, ZNF235, ING1, KDM6A, TARBP2, LZTFL1, SULF2, ZC3H10, ZBED1, SLC25A6, IFT122, SUZ12, BCKDHA, LOC100506713, DNAAF4, RIC1,
RAB40B, VWA5B2, DCUN1D1, ZSCAN5A, ATOSA, TMT1A, ASPRV1, PTPN7, MSH4, GDF9, PUDP, LAS1L, HNRNPA3P1, WDR25, COX16, EEF1G, YEATS4, NAIF1, MIR1279, KBTBD6

Gene list: HCC4017
cell line derived from lung (Klijn et al., Nat. Biotechnol., 2015)
